# MP_ABNORMAL_CARDIOVASCULAR_DEVELOPMENT

Organism: Mus musculus
Source: MSigDB 2026.2.Mm, Mammalian Phenotype Ontology

aberrant formation or incomplete differentiation of the cardiovascular system

Members (817):
1700067K01Rik 2700049A03Rik 4933427D14Rik 4933434E20Rik A4gnt Abi1 Abra Ackr3 Actc1 Actn4 Acvr2b Acvrl1 Adam10 Adam17 Adam19 Adamts12 Adamts3 Adamts7 Adcy9 Adgra2 Adgrg6 Adgrl2 Adm Ager Aggf1
Agtr2 Ahdc1 Ahr Aip Akap13 Aldh1a2 Alg10 Alg13 Amot Angpt1 Angpt2 Angptl4 Angptl6 Ankmy2 Ankrd17 Ano5 Anxa1 Anxa2 Apc Apela Aph1a Aplnr Arap3 Arhgap18 Arhgap31
Arhgef15 Arhgef4 Arid1a Arid2 Arid3b Arnt Arpc1a Arpc5 Asb2 Ate1 Atf2 Atg16l1 Atmin Atp11a Atp1b1 Atp2a2 Atp7a Axin1 Axin2 B4galt1 B9d2 Baiap2 Bcar1 Bcas3 Bcor
Bicc1 Birc6 Bmp10 Bmp2 Bmp4 Bmp5 Bmpr2 Braf Brca1 Brd2 C1galt1 C2cd3 Cacna1c Capn2 Capns1 Carm1 Casz1 Cbs Cbx6 Cc2d2a Ccdc134 Ccdc160 Ccdc88a Ccl2 Ccm2
Ccn1 Ccn2 Ccn3 Ccnf Ccp110 Cd151 Cd2bp2 Cd44 Cd47 Cd82 Cdc42ep1 Cdh2 Cdh5 Celf4 Cemip Cep120 Cep164 Cep20 Cert1 Cfc1 Cfl1 Cflar Chd4 Chd7 Chm
Chmp5 Chp1 Chrd Chst11 Chtop Cir1 Cited2 Clic4 Cluap1 Cmip Cnnm2 Cog6 Col4a2 Commd9 Cop1 Coro1c Cplane1 Cplane2 Crb2 Crebbp Creg1 Creld1 Crhr2 Crim1 Cripto
Csde1 Csk Csnk1a1 Csnk2a1 Ctbp2 Ctss Cubn Cul7 Cxadr Cxcl12 Cxcr3 Cxcr4 Cybb Cyp26a1 D930028M14Rik Daam1 Dand5 Dcbld2 Dda1 Ddx11 Det1 Dhx35 Dicer1 Disp1 Dlc1
Dll1 Dll4 Dmp1 Dnaaf2 Dnah5 Dnm1l Dock1 Dock4 Dot1l Dsg2 Dstn Dusp3 Dusp6 Dvl2 Dvl3 Dync2h1 Dync2i2 Dync2li1 Dynll1 Dyrk1a Ece1 Ecscr Edn1 Ednra Efna1
Efnb2 Egfl7 Egln1 Elk3 Eln Elp1 Emsy Eng Enpp2 Eogt Ep300 Epas1 Epb41l5 Epha2 Epha3 Ephb4 Ephx2 Epo Epor Erbb2 Erbb3 Erbb4 Erf Erg Esam
Esm1 Ets1 Ets2 Etv2 Etv6 Eya1 F11r F2 F2r F3 Faf2 Fam120b Fbln1 Fbln5 Fbxl19 Fbxw7 Fes Fgf15 Fgf2 Fgf8 Fgf9 Fgfr1 Fgfr2 Fgfrl1 Fhod3
Fkbpl Fli1 Flna Flnb Flnc Flrt2 Flrt3 Flt1 Flt4 Flvcr1 Flvcr2 Fn1 Folh1 Fosl1 Foxa2 Foxc1 Foxc2 Foxf1 Foxh1 Foxj1 Foxm1 Foxo1 Foxp1 Foxp4 Furin
Fuz Fzd4 Fzd5 G6pdx Galnt1 Gas2l3 Gata1 Gata2 Gata3 Gata4 Gata5 Gatad2a Gbx2 Gcn1 Gipc1 Gja1 Gja5 Gjc1 Gli3 Glmn Gm22317 Gm3867 Gm49984 Gm5544 Gmeb2
Gna13 Gne Gng5 Got2 Gpatch8 Gpc3 Gpr107 Gpr4 Grb2 Greb1l Grk2 Gt(ROSA)26Sor Gtf2i Gtf2ird1 Gxylt1 H13 H2-Ab1 H2ax Hacd2 Hand1 Hand2 Has2 Hbegf Hdac7 Heg1
Hexim1 Hey2 Hgs Hhex Hif1a Hira Hoxa1 Hoxa13 Hoxa3 Hpgd Hprt1 Hpse Hsd17b12 Hsd17b7 Hsp90b1 Hspb7 Hspg2 Htr2b Hus1 Hyls1 Icam1 Ift122 Ift140 Ift172 Ift25
Ift27 Ift43 Ift46 Ift52 Ift57 Ift88 Igf2r Ihh Il11ra1 Il6 Il6st Ilk Intu Invs Ipo9 Isl1 Isyna1 Itga4 Itga5 Itgav Itgb1 Itgb3 Itgb4 Itgb8 Itpa
Jag1 Jarid2 Jcad Jun Jup Kank4 Kat2a Kat6a Kat7 Kcnh2 Kctd10 Kctd5 Kdm1a Kdm2a Kdm6a Kdm8 Kdr Kif3a Kif3b Klf15 Klf3 Klf5 Klf6 Kmt2b Krit1
Krt1 Lama5 Lbx1 Ldb1 Lef1 Lefty1 Lefty2 Lemd2 Lemd3 Lepr Lipt2 Lmna Lmo2 Lmod2 Lrp2 Lrp5 Ltbp1 Maml1 Map2k1 Map2k5 Map3k3 Map3k7 Mapk14 Mapk7 Matr3
Mb Mbd4 Mdh2 Mdm4 Mecom Mecr Med1 Med12 Med23 Med24 Mef2c Megf8 Meis1 Meis2 Memo1 Mesp1 Mfge8 Mgat1 Mib1 Mixl1 Mks1 Mlst8 Mmp13 Mmp14 Mmp2
Mmp25 Mmp9 Morc2a Morrbid Mosmo Mpi Mre11a Mrtfa Mrtfb Msl1 Mtap Mtmr9 Mtx1 Myb Myc Mycn Myct1 Myh10 Myh11 Myh9 Myl2 Myl7 Myo10 Myo18b Myocd
Naxe Ncf1 Nckap1 Ncoa6 Ncor2 Ncstn Ndst1 Ndufb5 Nf1 Nfatc1 Ngfr Nkapd1 Nkx2-5 Nodal Nog Nos2 Nos3 Nostrin Notch1 Notch3 Npat Npm1 Nprl3 Nr2f2 Nr6a1
Nrarp Nrg1 Nrp1 Nsun2 Ntf3 Ntrk3 Nudcd1 Numb Nus1 Nxn Osr1 Otulin Ovol2 Pabir1 Pacsin3 Palb2 Pam Pard3 Parl Parva Patz1 Pax3 Pax9 Paxip1 Pbx1
Pcgf1 Pclo Pcnt Pcsk5 Pcsk6 Pdcd10 Pdgfra Pdgfrb Pdpk1 Pdpn Pdzk1 Peak1 Pepd Pfkm Pgf Phc1 Phgdh Pibf1 Pierce1 Piezo1 Pigq Pik3ca Pip5k1c Pitx2 Pkd1
Pkd2 Pkn2 Pknox1 Plat Plaur Plce1 Plcg1 Pld1 Plekhg5 Plg Plpp3 Plxnd1 Pnn Pnpla6 Pofut1 Pofut2 Poglut1 Polb Por Pparg Ppm1a Ppox Ppp2r5c Ppp3r1 Prdm1
Prdm6 Prickle1 Prkar1a Prkci Prmt7 Pros1 Prrc2b Prrx1 Psen1 Psph Ptch1 Pten Ptger4 Ptgs2 Pth Ptk2 Ptk2b Ptpn11 Ptpn12 Ptprb Ptprj Pxn Qki Qsox1 Rac2
Rad23b Rad9a Raf1 Rala Ramp2 Rap1a Rapgef2 Rasa1 Rasa3 Rasip1 Rb1cc1 Rbl2 Rbm24 Rbpj Rbpms Rdh10 Reck Rere Rev3l Rexo2 Rfx3 Rgcc Rheb Rhob Ripk3
Ripply3 Rnf213 Rnf7 Robo4 Romo1 Rora Rpgrip1l Rpl38 Rps6ka6 Rras Rspo3 Rttn Runx1 Runx2 Rxra Rybp Ryr1 Ryr2 S1pr1 S1pr2 Sall4 Samd1 Sart1 Sass6 Scd1
Scd4 Scnn1a Scx Sdc2 Sdc4 Sec24b Sema3c Sema3d Sema5a Senp1 Senp2 Serpine1 Serpinf1 Setd2 Setd5 Sfr1 Sh3pxd2a Sharpin Shc1 Shh Shox2 Shroom3 Sinhcaf Sirt1 Six1
Slc13a4 Slc20a1 Slc20a2 Slc25a20 Slc30a9 Slc8a1 Slco2a1 Slfn14 Smad2 Smad5 Smad6 Smad7 Smarca4 Smarcd3 Smg1 Smg9 Smim26 Smo Snai2 Snx17 Sox11 Sox4 Sox7 Speg Spen
Spp1 Sptbn1 Ssr1 Ssr2 Stard13 Stk11 Strap Styxl2 Sufu Sumo2 Supt20 Syna T Tab1 Tal1 Tbc1d32 Tbx1 Tbx18 Tbx2 Tbx20 Tbx3 Tbx4 Tbx5 Tbx6 Tcf7l2
Tctn3 Tdg Tedc1 Tefm Tek Terc Tfam Tfap2a Tfap2b Tgds Tgfb1 Tgfb2 Tgfbr1 Tgfbr2 Tgfbr3 Th Thbd Thbs1 Thbs2 Tie1 Timp3 Tjp1 Tll1 Tlr2 Tlr4
Tmed2 Tmem100 Tmem201 Tmem70 Tmem94 Tmod1 Tmsb4x Tnni2 Tnnt2 Tomm7 Tonsl Tpm1 Tra2b Traf6 Trim45 Trp53 Trp53bp2 Tsc1 Tsc2 Ttbk2 Ttn Ubb Ubp1 Ubr4 Ubr5
Uggt1 Unc5b Uqcc3 Urm1 Usp8 Usp9x Vangl2 Vash1 Vash2 Vav3 Vcan Vcl Vegfa Vezf1 Vgll4 Vhl Vim Vrtn Wasf2 Wdfy3 Wdpcp Wdr35 Wdr83 Wnk1 Wnt2
Wnt4 Wnt5a Wrn Wt1 Xbp1 Xpnpep1 Yap1 Zdhhc16 Zfp148 Zfp36l1 Zfp568 Zfpm1 Zfpm2 Zic3 Zmiz1 Zmym2 Zmynd11

Exact source: MP:0002925
